RNA Polymerase II Promoter Clearance (GO:0001111)
Homo sapiens, Enrichr library GO Biological Process 2026

Set type: genes annotated to a Gene Ontology biological process
Resource: http://www.geneontology.org/

Genes (9):
- RPRD1B (regulation of nuclear pre-mRNA domain containing 1B)
- PPP1CA (protein phosphatase 1 catalytic subunit alpha)
- SUB1 (SUB1 regulator of transcription)
- CDK11B (cyclin dependent kinase 11B)
- WDR82 (WD repeat domain 82)
- TOX4 (TOX high mobility group box family member 4)
- PPP1R10 (protein phosphatase 1 regulatory subunit 10)
- RPRD1A (regulation of nuclear pre-mRNA domain containing 1A)
- CDK11A (cyclin dependent kinase 11A)
